ZNF254 (Homo sapiens): relations recorded in curated interaction databases

ZNF254 interacts with ADRB2 (IntAct/BioGRID) [PMID 28298427]; CYP24A1 (IntAct/BioGRID) [PMID 28514442, 33961781]; LTBP2 (BioGRID) [PMID 33961781]; NDEL1 (IntAct) [PMID 31413325]; RAD23A (BioGRID) [PMID 19292762]; TRIM24 (IntAct/BioGRID) [PMID 28514442, 33961781]; TRIM28 (IntAct/BioGRID) [PMID 28514442, 33961781]; TRIM44 (IntAct/BioGRID) [PMID 28514442, 33961781]; VIRMA (BioGRID) [PMID 29507755]; ZNF467 (BioGRID) [PMID 33961781]; ZNF479 (IntAct/BioGRID) [PMID 28514442, 33961781].